# Kidney

Organism: Rattus norvegicus
Source: miEAA, TransmiR Tissues precursor

microRNAs (140):
- rno-mir-101b
- rno-mir-203b
- rno-mir-200c
- rno-mir-19b-1
- rno-let-7c-1
- rno-mir-92a-1
- rno-mir-3068
- rno-mir-3084a-2
- rno-mir-27a
- rno-mir-107
- rno-mir-760
- rno-mir-336
- rno-mir-193b
- rno-mir-3568
- rno-mir-185
- rno-mir-1949
- rno-mir-191a
- rno-mir-22
- rno-mir-19a
- rno-mir-3541
- rno-mir-877
- rno-mir-326
- rno-mir-6332
- rno-mir-3084a-1
- rno-mir-18a
- rno-mir-29b-3
- rno-mir-149
- rno-mir-7b
- rno-mir-497
- rno-mir-511
- rno-mir-96
- rno-mir-3583
- rno-mir-1249
- rno-mir-761
- rno-mir-425
- rno-mir-361
- rno-mir-3120
- rno-mir-218a-1
- rno-mir-194-1
- rno-mir-874
- rno-mir-484
- rno-mir-301a
- rno-mir-101a
- rno-mir-219b
- rno-mir-349
- rno-mir-762
- rno-mir-126b
- rno-mir-17-1
- rno-mir-186
- rno-mir-140
- rno-mir-125a
- rno-mir-343
- rno-mir-3075
- rno-mir-1199
- rno-mir-709
- rno-mir-632
- rno-mir-24-2
- rno-mir-6333
- rno-mir-99b
- rno-mir-1306
- rno-mir-3593
- rno-mir-195
- rno-mir-7578
- rno-mir-147
- rno-let-7c-2
- rno-mir-16
- rno-mir-3574
- rno-mir-6321
- rno-mir-375
- rno-mir-3084a-4
- rno-mir-6316
- rno-mir-3566
- rno-mir-132
- rno-mir-3547
- rno-let-7e
- rno-mir-15b
- rno-mir-702
- rno-mir-141
- rno-mir-3064
- rno-mir-378a
- rno-mir-20a
- rno-mir-345
- rno-mir-207
- rno-mir-212
- rno-mir-192
- rno-mir-103-1
- rno-mir-1247
- rno-mir-103-2
- rno-mir-3099
- rno-mir-3542-1
- rno-mir-25
- rno-mir-194-2
- rno-mir-26b
- rno-mir-872
- rno-mir-10b
- rno-mir-203a
- rno-mir-328b
- rno-mir-678
- rno-mir-6334
- rno-mir-582
- rno-mir-3569
- rno-mir-30a
- rno-mir-122b
- rno-mir-1956
- rno-mir-219a-1
- rno-mir-1843a
- rno-mir-674
- rno-mir-99a
- rno-mir-3548
- rno-mir-106b
- rno-mir-219a-2
- rno-mir-628
- rno-mir-93
- rno-mir-3573
- rno-mir-664-2
- rno-mir-339
- rno-mir-184
- rno-mir-7a-1
- rno-mir-191b
- rno-mir-129-2
- rno-mir-802
- rno-mir-3556b-1
- rno-mir-122
- rno-mir-210
- rno-mir-148a
- rno-let-7b
- rno-mir-3556b-2
- rno-mir-183
- rno-mir-153
- rno-mir-6326
- rno-mir-652
- rno-mir-342
- rno-mir-423
- rno-mir-6216
- rno-mir-21
- rno-mir-320
- rno-mir-23a
- rno-mir-3542-2
- rno-mir-29c-2
- rno-mir-6319-1
